Compound: ML092 Analog
Species: Homo sapiens
Database: Probes & Drugs

Targets (10):
- CASP1 (caspase 1): biochemical pActivity 4.79
- CMA1 (chymase 1): biochemical pActivity 4.05
- CTSC (cathepsin C): biochemical pActivity 5.16
- CTSL (cathepsin L): biochemical pActivity 5.1
- CTSS (cathepsin S): biochemical pActivity 4.57
- CTSZ (cathepsin Z): biochemical pActivity 4.83
- ELANE (elastase, neutrophil expressed): biochemical pActivity 4.07
- KLK4 (kallikrein related peptidase 4): inhibitor; biochemical pActivity 5.01
- NPC1 (NPC intracellular cholesterol transporter 1): biochemical pActivity 5.55
- RAB9A (RAB9A, member RAS oncogene family): biochemical pActivity 6.05
